mitochondrial chromosome
Homo sapiens, Harmonizome dataset COMPARTMENTS Text-mining Protein Localization Evidence Scores

A chromosome found in the mitochondrion of a eukaryotic cell. (Gene Ontology, GO_0000262)

Set type: cellular component
Association: protein-cellular component associations from automated text-mining of biomedical literature
Measurement: association by text-mining

Genes (505):
TFAM, POLG, MT-ATP8, TWNK, HVCN1, NPTX2, UCN, CS, NDC1, GJB2, DGUOK, COX6CP4, TYMP, OGG1, NRF1, COX4I1, MTERF1, TFB2M, SLC26A4, POLG2, RRM2B, MPV17, SSBP1, POLRMT, SOD2,
SUCLA2, PPARGC1A, RAG1, TFB1M, MFN2, PTGS1, PPARG, FAM20C, TK2, SURF1, INS, NDUFA1, SUCLG1, ARHGAP21, SLC25A4, FXN, DNAH8, MFN1, OPA3, RPS3, GJB3, MUTYH, CTNNA2, OPA1, GNB1,
EDNRB, SCAI, SIRT1, SCO2, ACO2, TP53, WFS1, TRMU, TOP1MT, LIG3, STAB2, UNG, NDUFS2, SRY, AMELY, GJB6, GABPB1, AMELX, DCK, UCP2, TK1, HLA-DQA1, CAT, NDUFS1, LRPPRC,
CASP3, COX10, BAX, GPX1, TMEM70, TCEA1, MSH2, ANOS1, UCP1, COX5B, DNM1L, SYPL1, ZFY, EEF1A1, PIF1, NDUFA5, GPX4, SIRT3, PUS1, EEF1A1P6, TOP1, NDUFV1, EXOG, GPX5, SCO1,
GAPDH, ENDOG, COX8A, HGS, COX5A, TRMT10C, NDUFA9, GCK, FIS1, CTU2, DUS3L, IMMT, INSC, MRPS12, MC1R, NDUFAF5, MGME1, MRM1, PPRC1, APOE, COXFA4, ELAC2, COX7A1, KLHL17, RAG2,
RPS14, GSTT4, GSTT1, UCP3, LONP1, MTPAP, ACTG1, CFAP410, GFM1, AIFM1, OTOF, TIMM8A, ZFX, RPS11, ACTB, NDUFS7, CRYZ, CD4, NDUFAF1, TDP1, AVPR2, COX15, GSTM1, HSPD1, RNASEH1,
COX6A1, C1D, NEIL1, MRM2, HK2, NTHL1, PHB1, DHODH, PTCD1, SERAC1, HADH, MRPL11, MDH2, CASP9, ESRRA, LARS1, RIDA, DARS2, HSPA4, MPI, APEX2, NDUFV2, GPI, JAG2, ATP5PO,
PTCD2, ALDH2, TNF, PDHA1, MDH1, PRRC2A, LIG4, NOS3, LIG1, RECQL4, SDHC, NDUFS3, NDUFS4, TLR9, PRDX3, MRPL43, AKT1, FH, NAA35, PINK1, MTHFR, CYP2E1, PNPT1, HMOX1, NDUFS8,
NDUFB3, NDUFA11, HNF1A, APOLD1, RPS13, ATPAF2, MRPL12, MTO1, BCS1L, HLA-DPB1, NDUFC2, MRPS7, PPARA, FEV, FBXL4, PID1, UST, NOTCH3, YARS2, FGA, ZNF410, MRM3, CCL1, BCL2L1, HIBCH,
HTR2A, DNTT, CBS, DECR1, FST, RAD52, LRBA, GABPA, REV3L, F13B, DENR, SDHD, TMBIM6, AARS1, TERT, RPS5, SLC25A38, COX6B1, NDUFB8, XRCC1, HLA-C, HIF1A, FABP3, RPS12, RMND1,
SPG7, ADH4, NDUFA7, HES2, UQCRFS1, MYH14, AGK, ATM, RNASEH2A, GDAP1, BRCA1, RGMB, CYCS, CTU1, ATXN3, NOTCH4, SULT4A1, TIMM23, DAP3, IDH2, MLH1, PRORP, NDUFAF6, SIRT4, RPL10,
HERC2, PPA2, SIRT5, PARL, HTT, ATP5PD, POLI, ADH1B, RPF2, IRS1, SLC25A2, ST6GALNAC1, PTEN, LARS2, MCAT, IGFL2, PABPC5, PPY2P, IARS1, ABCB7, NCR2, GGN, MTERF3, SREBF1, RBP3,
PHETA1, ERAL1, SOX13, TRPC4AP, EYA1, DNMT3B, COX7A2, EXO1, MRPL38, MRTO4, POU3F4, METAP1D, ACSM4, MRPL27, SIX1, PARP1, PPARGC1B, NDUFC1, LINC00207, RNF14, LEP, GOLPH3, OTC, CREB1, AFG3L2,
CCL16, DHFR, PHB2, NUDT1, RBBP9, DNAJA3, RPS2, CFH, TACO1, GCG, COX11, BNIP3, DNM1, METTL17, MPV17L2, TPI1, NDUFA8, SDHB, C1QL3, SRBD1, UPP1, MPIG6B, ACAD9, MTOR, AGA,
INPP1, SIRT7, WDR36, MRPS5, COG8, HK1, MRPL18, NDUFS6, TEFM, TMPRSS13, LETM2, DNASE1L1, VSX2, ATAD1, SACS, ERCC2, CALCR, FEN1, MYOC, BAHCC1, LCLAT1, MTERF2, NOA1, VIRMA, LATS1,
FPR3, PHKA2, FBF1, POU5F1, SLIRP, NDUFAF2, CLPB, AMPD1, POMC, PFKM, COX16, PNKP, ALAS2, DMD, NDUFB9, IGF1, HOGA1, IDH1, ATP5F1A, SIRT6, DAZ2, CHCHD10, PC, RPL5, CMPK1,
MRPL47, RPS19, DAZ1, TENT4A, MFF, HTRA2, ABCB8, DTYMK, PRIM1, IL6, MSH6, MGAM, GFER, CLEC3A, RPTOR, OPTN, ACE, CARD17P, IRF2BP1, MRPS10, CHRDL2, KRTAP1-3, ACADVL, CHML, DHFR2,
RPF1, MRPL2, COX18, SIRT2, RARS2, C1QTNF6, TOP3A, TUFM, CLEC2B, DDX21, PPIF, FGF21, LRCH4, CR1, CLEC10A, UQCRC1, MTRF1, PURA, GARS1, SLC19A2, LDHB, CMPK2, IBA57, DNA2, FOXJ3,
HES4, GZMM, NLRP3, APTX, DNASE1L2, BCL2, DNAJC19, OAZ3, ATP5F1E, NPS, TMEM126B, ESR2, NME3, SLC29A3, RAD51, TIMM44, LAD1, CNR1, PDPN, APP, NDUFB1, PRKCI, LMX1B, MRPL37, LMNA,
COX6C, WRN, KRTAP1-1, PIGY, OR1L6, NANOG, ATP9B, RAD50, FRY, NME4, GH2, PARK7, OGDH, DNMT3A, SLC25A6, MRPS11, TSPO, MYH6, CHCHD1, NDUFAF3, NIPSNAP2, HNMT, MIRLET7B, PGAM2, JUN,
LDB3, LRRK2, BECN1, APEX1, SLC25A27
